gga-let-7l-5p
Gallus gallus, miRDB v6.0

Method: targets predicted by MirTarget, scored from 50 to 100; a score above 80 is most likely real

Predicted targets, score 80 to 90 (103):
- RNMT (RNA guanine-7 methyltransferase)
- HOXB1 (homeobox B1)
- MAP3K1 (mitogen-activated protein kinase kinase kinase 1)
- GAS7 (growth arrest specific 7)
- EDN1 (endothelin 1)
- USP38 (ubiquitin specific peptidase 38)
- ARNT2 (aryl hydrocarbon receptor nuclear translocator 2)
- ZFYVE26 (zinc finger FYVE-type containing 26)
- MGAT4A (alpha-1,3-mannosyl-glycoprotein 4-beta-N-acetylglucosaminyltransferase A)
- KDM3A (lysine demethylase 3A)
- ACSL6 (acyl-CoA synthetase long-chain family member 6)
- SOWAHA (sosondowah ankyrin repeat domain family member A)
- COL4A6 (collagen type IV alpha 6 chain)
- KLF9 (Kruppel like factor 9)
- NECTIN3 (nectin cell adhesion molecule 3)
- METTL4 (methyltransferase like 4)
- NRAS (neuroblastoma RAS viral oncogene homolog)
- ONECUT3 (one cut homeobox 3)
- PIGA (phosphatidylinositol glycan anchor biosynthesis class A)
- CELF4 (CUGBP Elav-like family member 4)
- SLC35D3 (solute carrier family 35 member D3)
- SHISA5 (shisa family member 5)
- MAP4K4 (mitogen-activated protein kinase kinase kinase kinase 4)
- SMARCAD1 (SWI/SNF-related, matrix-associated actin-dependent regulator of chromatin, subfamily a, containing DEAD/H box 1)
- CADM2 (cell adhesion molecule 2)
- CNTRL (centriolin)
- USP47 (ubiquitin specific peptidase 47)
- AGAP1 (ArfGAP with GTPase domain, ankyrin repeat and PH domain 1)
- TBKBP1 (TBK1 binding protein 1)
- NGF (nerve growth factor)
- CEP70 (centrosomal protein 70)
- BEGAIN (brain enriched guanylate kinase associated)
- PRPF38B (pre-mRNA processing factor 38B)
- UHRF1 (ubiquitin like with PHD and ring finger domains 1)
- VGLL3 (vestigial like family member 3)
- KLHL9 (kelch like family member 9)
- SLC10A7 (solute carrier family 10 member 7)
- CDIN1 (CDAN1 interacting nuclease 1)
- MPZL3 (myelin protein zero like 3)
- PCGF3 (polycomb group ring finger 3)
- TMEM74 (transmembrane protein 74)
- POGLUT1 (protein O-glucosyltransferase 1)
- EPHA4 (EPH receptor A4)
- SLF2 (SMC5-SMC6 complex localization factor 2)
- PLCXD1 (phosphatidylinositol specific phospholipase C X domain containing 1)
- CHAC1 (ChaC glutathione specific gamma-glutamylcyclotransferase 1)
- ACER2 (alkaline ceramidase 2)
- CA5A (carbonic anhydrase 5A)
- PRKAR2A (protein kinase cAMP-dependent type II regulatory subunit alpha)
- MAP4K3 (mitogen-activated protein kinase kinase kinase kinase 3)
- DCUN1D3 (defective in cullin neddylation 1 domain containing 3)
- UHRF2 (ubiquitin like with PHD and ring finger domains 2)
- TLCD5D (TLC domain containing 5D)
- SLC6A1 (solute carrier family 6 member 1)
- ZC3H3 (zinc finger CCCH-type containing 3)
- TRAM2 (translocation associated membrane protein 2)
- FGF6 (fibroblast growth factor 6)
- SEMA4G (semaphorin 4G)
- CCR6 (C-C motif chemokine receptor 6)
- ABHD17C (abhydrolase domain containing 17C)
- RAB38 (RAB38, member RAS oncogene family)
- ADRB2 (adrenoceptor beta 2)
- NEXMIF (neurite extension and migration factor)
- LMLN (leishmanolysin like peptidase)
- BTG2 (BTG anti-proliferation factor 2)
- DMD (dystrophin)
- FNIP2 (folliculin interacting protein 2)
- SEC24C (SEC24 homolog C, COPII coat complex component)
- GPCPD1 (glycerophosphocholine phosphodiesterase 1)
- COL24A1 (collagen type XXIV alpha 1 chain)
- GATM (glycine amidinotransferase)
- LBH (LBH regulator of WNT signaling pathway)
- TSC22D2 (TSC22 domain family member 2)
- IGF2BP2 (insulin like growth factor 2 mRNA binding protein 2)
- LBR (lamin B receptor)
- WDFY2 (WD repeat and FYVE domain containing 2)
- ERCC6 (ERCC excision repair 6, chromatin remodeling factor)
- OSBPL3 (oxysterol binding protein like 3)
- TTC39B (tetratricopeptide repeat domain 39B)
- GALNT1 (polypeptide N-acetylgalactosaminyltransferase 1)
- ZNF710 (zinc finger protein 710)
- RBMS1 (RNA binding motif single stranded interacting protein 1)
- FIGNL2 (fidgetin like 2)
- STRBP (spermatid perinuclear RNA binding protein)
- TMED5 (transmembrane p24 trafficking protein 5)
- LGR4 (leucine rich repeat containing G protein-coupled receptor 4)
- TPGS2 (tubulin polyglutamylase complex subunit 2)
- WNK4 (WNK lysine deficient protein kinase 4)
- PLAGL2 (PLAG1 like zinc finger 2)
- PDS5B (PDS5 cohesin associated factor B)
- FRMD4B (FERM domain containing 4B)
- MYCN (v-myc avian myelocytomatosis viral oncogene neuroblastoma derived homolog)
- PDZD11 (PDZ domain containing 11)
- ADAM22 (ADAM metallopeptidase domain 22)
- NOL4L (nucleolar protein 4 like)
- PCTP (phosphatidylcholine transfer protein)
- DISC1 (disrupted in schizophrenia 1)
- ABCC5 (ATP binding cassette subfamily C member 5)
- RCN1 (reticulocalbin 1)
- HDLBP (high density lipoprotein binding protein)
- PAPPA (pappalysin 1)
- TASOR (transcription activation suppressor)
- PDPR (pyruvate dehydrogenase phosphatase regulatory subunit)

Predicted targets, score 90 to 100 (72):
- PRTG (protogenin)
- IGF2BP3 (insulin like growth factor 2 mRNA binding protein 3)
- CPEB1 (cytoplasmic polyadenylation element binding protein 1)
- YOD1 (YOD1 deubiquitinase)
- STARD13 (StAR related lipid transfer domain containing 13)
- KIAA0753 (KIAA0753)
- DAGLA (diacylglycerol lipase alpha)
- SALL3 (spalt like transcription factor 3)
- MAPK4 (mitogen-activated protein kinase 4)
- PBX4 (PBX homeobox 4)
- COL4A2 (collagen type IV alpha 2 chain)
- SLC26A9 (solute carrier family 26 member 9)
- BZW1 (basic leucine zipper and W2 domains 1)
- PXDN (peroxidasin)
- DOT1L (DOT1 like histone lysine methyltransferase)
- IGDCC4 (immunoglobulin superfamily DCC subclass member 4)
- TMPRSS2 (transmembrane serine protease 2)
- ADAMTS6 (ADAM metallopeptidase with thrombospondin type 1 motif 6)
- PBX3 (PBX homeobox 3)
- E2F5 (E2F transcription factor 5)
- INTS6L (integrator complex subunit 6 like)
- ZNF326 (zinc finger protein 326)
- GNG5 (G protein subunit gamma 5)
- LSM11 (LSM11, U7 small nuclear RNA associated)
- TNFAIP2 (TNF alpha induced protein 2)
- ITGA4 (integrin subunit alpha 4)
- GLRX5 (glutaredoxin 5)
- KATNBL1 (katanin regulatory subunit B1 like 1)
- DLC1 (DLC1 Rho GTPase activating protein)
- GTF3C6 (general transcription factor IIIC subunit 6)
- TGFBR1 (transforming growth factor beta receptor 1)
- HAS2 (hyaluronan synthase 2)
- SALL4 (spalt like transcription factor 4)
- IGDCC3 (immunoglobulin superfamily DCC subclass member 3)
- XKR6 (XK related 6)
- TMEM65 (transmembrane protein 65)
- CA7 (carbonic anhydrase 7)
- LRIG1 (leucine rich repeats and immunoglobulin like domains 1)
- KPNA5 (karyopherin subunit alpha 5)
- NR6A1 (nuclear receptor subfamily 6 group A member 1)
- COL1A2 (collagen type I alpha 2 chain)
- ACVR1C (activin A receptor type 1C)
- WNT9B (Wnt family member 9B)
- COL3A1 (collagen type III alpha 1 chain)
- GNPTAB (N-acetylglucosamine-1-phosphate transferase alpha and beta subunits)
- BACH1 (BTB domain and CNC homolog 1)
- UTRN (utrophin)
- ARID3C (AT-rich interaction domain 3C)
- DCLRE1C (DNA cross-link repair 1C)
- AKAP6 (A-kinase anchoring protein 6)
- GLT1D1 (glycosyltransferase 1 domain containing 1)
- SEC14L1 (SEC14 like lipid binding 1)
- LIN28B (lin-28 homolog B)
- ACER3 (alkaline ceramidase 3)
- DDX19 (DEAD-box helicase 19)
- SFMBT1 (Scm like with four mbt domains 1)
- ONECUT2 (one cut homeobox 2)
- IL13RA1 (interleukin 13 receptor subunit alpha 1)
- COL4A1 (collagen type IV alpha 1 chain)
- FIGN (fidgetin, microtubule severing factor)
- PLCXD2 (phosphatidylinositol specific phospholipase C X domain containing 2)
- CDC34 (cell division cycle 34, ubiqiutin conjugating enzyme)
- STK40 (serine/threonine kinase 40)
- VSTM5 (V-set and transmembrane domain containing 5)
- BCAT1 (branched chain amino acid transaminase 1)
- FGD6 (FYVE, RhoGEF and PH domain containing 6)
- LRIG3 (leucine rich repeats and immunoglobulin like domains 3)
- CCNJ (cyclin J)
- ENTREP2 (endosomal transmembrane epsin interactor 2)
- ABCB9 (ATP binding cassette subfamily B member 9)
- B3GNT7 (UDP-GlcNAc:betaGal beta-1,3-N-acetylglucosaminyltransferase 7)
- AGO4 (argonaute 4, RISC catalytic component)

Transcript models since retired from RefSeq, score 80 or more (52):
- XM_003640569
- XM_004943633
- XM_015274715
- XM_015275834
- XM_015276045
- XM_015276224
- XM_015277823
- XM_015277824
- XM_015277857
- XM_015277955
- XM_015277959
- XM_015277961
- XM_015277962
- XM_015278277
- XM_015278278
- XM_015278518
- XM_015278520
- XM_015278625
- XM_015278653
- XM_015278743
- XM_015279699
- XM_015280344
- XM_015283627
- XM_015284306
- XM_015284307
- XM_015284308
- XM_015284510
- XM_015284511
- XM_015284587
- XM_015285550
- XM_015285551
- XM_015286042
- XM_015286929
- XM_015286930
- XM_015286931
- XM_015286932
- XM_015287788
- XM_015287789
- XM_015287791
- XM_015287792
- XM_015287794
- XM_015289203
- XM_015291495
- XM_015291907
- XM_015291913
- XM_015294823
- XM_015296458
- XM_015299708
- XM_015299865
- XM_015300265
- XM_015301620
- XM_422058
